Organism: Homo sapiens
Source: ChEA3, ReMap ChIP-seq library
Content: genes near the strongest ChIP-seq peaks of the factor, merged over experiments

Putative targets (1454):
MT-ND4 MT-ND4L MT-TR MT-ND3 MT-TG MT-TH MT-TS2 MT-TL2 MT-ND5 MT-CO3 MT-ATP6 MT-ATP8 MT-TK MT-CO2 MT-TD MT-TS1 MT-CO1 MT-TY MT-TC MT-TN MT-TA MT-TW MT-ND6 MT-TE MT-CYB
MT-ND2 MT-TM MT-TQ MT-TI MT-ND1 MT-TL1 MT-TT MT-TP MT-RNR2 MT-TV MT-RNR1 MT-TF MALAT1 NEAT1 MIR612 FTH1 ANGPTL4 DUSP1 MIR21 RNU6-450P TRAF3IP2 ECH1 S100A6 ACSL5 S100A5
KLF6 PLIN2 ERRFI1 SERPINE1 ARHGAP29 S100A3 S100A4 LINC00189 TM4SF1 TM4SF1-AS1 BACH1 BEST1 DDIT4-AS1 DDIT4 TXNIP LIPE USP3 ITGB1 RN7SKP2 MMD KANK3 TNFRSF1A ZMYND8 PLEKHG6 KRT7
RN7SL391P LINC00592 LINC02874 CASC19 RHOB ANXA1 HNRNPL PPP1R15B MIR3936HG SLC22A5 UBC CAPN2 ACOX1 TEN1-CDK3 TEN1 THBS1 MIR5188 LINC01348 DLGAP1-AS2 MIR3936 RN7SL734P FOS LGALS4 CXCL17 LASP1
ID1 MIR5191 LAMA4 PHLDA3 MIR4999 MIR4530 ETFB CPT1A ACP2 PDK4 LINC00881 OLMALINC PLEKHG2 NR1H3 UPK2 MIR3193 RAB11B ZFP36 BCL9L S100A2 PLA2G6 LINC00880 LINC00184 MIR4645 RAB11B-AS1
SCYL1 LINC02205 CLDND2 MAFF DLGAP1-AS1 TRIB3 LINC01220 ROCK2 POLD4 C11orf86 IRF2BP2 MIR6734 LINC02029 SEMA3C SERPINB1 MIR5702 CKS1B MIR4258 SHC1 FLAD1 MIR4492 ELOVL1 RNU6-993P AMPD3 LAMB3
CDC20 RN7SL704P CDK3 RN7SKP239 SNORA14A GSG1 GCOM1 MYZAP RNU6-501P SCD RNU7-195P MBNL2 KRT80 MIR29B1 RNU6-919P RN7SL688P G0S2 S100A10 LENEP KRT7-AS SDC4 METTL27 EPHA2 RNU1-7P MYEOV
IFNGR1 GASAL1 SLC16A5 NKG7 MIR29A RN7SL706P TSKU RNU6-1226P LINC01714 FRMD8 FBXO32 GDF15 GAPLINC RNU6-384P ZBTB7B MIR3189 HEXB SLC25A20 AP1S1 KRT86 DHRS9 FABP4 LINC02399 UQCRHL ENC1
FLNB CLCF1 RN7SL551P NIBAN2 HMOX1 ADM CAT TMBIM1 DTX4 PC ATXN1 VEGFA DLG4 RNU6-1248P MIR324 PDLIM5 PTP4A2 ITGB1-DT CARINH HMGCS2 C19orf33 ELF3-AS1 RARA NR1D1 HADHA
OXSR1 ELF3 IRF2BPL LINC01914 PRELID3B TLE1 RNU2-31P MIR4651 ACADVL ABCB11 SNORA59A RNU6-1093P RNU6-1243P SERPINB9P1 HADHB CCNL1 PYGB TINAGL1 MIR6827 EDN1 ITGA6 AHNAK SLC25A45 SYS1 RPS16
RN7SL636P CPT2 MIR5684 SUPT5H RNU6-927P PLD1 MIR6513 KLF10 SLC2A1-DT LINC02015 SLC2A1 HM13-AS1 MIR1288 POLR3GL MADD ANKRD34A DDX47 PLIN1 CORO1C PNPLA2 ASCC2 MIR4470 ERMP1 ASPH SYS1-DBNDD2
MIR6740 CD52 PYGO2 CAPZA2 ITGB6 UBXN11 JUNB ACACB MIR4653 RASSF6 HS1BP3-IT1 ANXA2 SDCBP2 DVL2 ACTN4 MYH9 ATP9A ARIH2 RPL23 ACSL3 ABALON SDCBP2-AS1 ABCC3 MPL ARIH2OS
COL4A2 CFAP45 SNTB1 MIR4259 PCED1B-AS1 EPB41L1 STAT1 COL4A1 ZNF217 CEBPA FOXF2-DT CAVIN1 CEBPA-DT RN7SL44P MIR145 CDC42EP4 LINC01818 SNORA21 DLAT ELOVL6 BCL2L1 ATP13A3-DT LINC02541 ATP13A3 SRD5A3
HMGA1 PARD6B SNORA52 NAIF1 SLC25A25 MED29 CAV2 TRIM55 PAF1 ANKRD22 ANXA5 AMOTL2 IRS2 ABLIM3 PEX11A MIR1208 WDR93 RNU4-9P INSIG2 LTBR MIR4505 CRACR2B LINC01303 ABTB2 HAUS6
EPAS1 RN7SL341P PIDD1 MLYCD LRRC25 RPLP2 MIR6747 LINC01485 MIR143 SBF2 EHD4-AS1 B4GALT5 LINC01271 RN7SL165P RN7SL275P TMEM270 RNA5SP151 TANK PTPN1 VSIG10L MIR6835 EXT1 SH3TC2-DT SH3TC2 CTSD
MIR584 PIGV MGLL PHF23 TMEM105 SNORA21B RNU6-990P PCED1B H2AC4 H3C2 HSDL2 AMIGO2 RNPEPL1 LINC03042 PRKCD SLC7A6 LINC02898 YWHAG RN7SL329P LINC02026 GPX4 HOXA4 HOXA-AS3 RNU6-474P ITGA3
RNU6-732P LINC01757 MYH14 ATP5MC3 MIR4648 PLAAT3 H4C2 PISD ANKMY1 CHKA WDR74 RNU2-2 TRIM25 HSD11B1 PGS1 MIR7844 NFIL3 GLRX ATP5F1E ANKRD40 CDV3 NR2C1 FOSL1 LRRN4CL AGPAT2
H2BC3 PDK2 H3C3 TMEM230 RN7SL236P DUSP28 NIT1 PFDN2 PKD2L1 LINC02288 F11R ZNF782 PDGFC LRRC8B ESRRA POLR2E MIR1293 RN7SL197P RN7SL398P ZNF436 LIPE-AS1 MIR4776-1 YIF1B DHRS3 LINC01991
GABARAP SCNN1A RDH5 SULT2B1 ZNF436-AS1 GSN-AS1 RN7SKP145 TAGLN2 MIR6076 STRA6 H1-2 PRDX2 STAMBPL1 MIR6886 HILPDA TGFBRAP1 TM4SF4 CCDC85B MKNK2 PIM1 CLIP2 LIMA1 RNU6-140P SOCS3 ZNF341-AS1
ZC3H4 PRCC PTGR1 CIDEC CHMP4B CD151 FOXQ1 FAM50B TMEM135 EEF1G RNU4ATAC14P AQP3 LINC01270 SAE1 ITGA7 BLOC1S1 HOXA-AS2 JAGN1 LINC01331 RNU6-1262P STN1 LIPH LINC01907 LIPM UBXN1
RNU6-157P MIR6730 ALDH1A1 ZDHHC18 LIX1L LRP1-AS HES1 RNU6-158P FOSL2 RNU7-54P BCL3 HSPB1 CATSPERZ FIBP ACAA2 SNHG22 SCARNA17 LPCAT3 CCDC33 ATF2 VGF RNU6-968P LINC02048 NRSN2-AS1 LINC00570
B4GALT1-AS1 MYD88 C1orf116 CCN2 NAGLU ETS2 DPP4 PTPRF MIR3649 GPX3 UBE2R2 MIR933 B4GALT1 OAS1 PBXIP1 LIM2 TRMT112 PRDX5 C1QTNF1-AS1 KLHDC9 TGM2 MACC1 TSLIG2 PELATON DERL1
H2AJ KCNK6 PPCDC C1QTNF1 ME3 TBC1D31 SRSF10 MGST1 HSPA5 LURAP1L-AS1 SMIM29 LEKR1 RN7SL672P RNU6-893P ARHGEF19-AS1 RPL18 MIR126 MIR548V GADD45A SPHK2 LRP11 PFKFB2 RGS9 SLC1A5 RN7SKP150
ACAA1 HJV PNKD CZIB TPX2 PRKCE BCL6 FOXJ3 TMEM212 IMPA2 GADD45B LINC00886 AAMP RHOBTB3 MGAT4B ADAMTSL4-AS1 UBE2R2-AS1 RNF10 GPRC5A LDLR TMIGD1 LINC01273 EMP1 SNORD22 JUN-DT
FFAR4 ALG9-IT1 MAML3 H4C16 RNA5SP478 ATP8B1 DDB2 GNG3 TJP2 TMEM184A COQ5 LINC01354 RNU4-10P B3GNT5 SNORD30 MIR8073 MAFK RPAIN SQSTM1 MCL1 NQO2 RN7SL151P LINC01011 APMAP ERGIC1
HOXA2 JUN MIR5010 RRAS MTAP CXCL8 SLC38A2 NUP88 RN7SKP193 SNORD28 ARHGEF2 MED8 ETFA NRSN2 RNU6-24P SZT2 SCAF1 RN7SL600P SLC7A6OS SNORD27 STAT6 PRMT7 PCNA STX5 BCL2L10
PEDS1 CLIP1-AS1 PEDS1-UBE2V1 SNORD26 CDS2 PEX19 EFNA1 PLIN4 CEBPB SNORD25 MIR6779 CEBPB-AS1 SNHG1 H4C1 BSCL2 NRP1 GPR4 OPA3 SLC3A2 SSPN PPP1R3C RN7SL473P ANO6 TSC22D2 SLC9A8
CDC6 MIR4257 TMEM238L CAB39 ABCA1 S100P POU2F2 SNRPD3 RN7SL251P RNU6-951P GEM SACK1E MPEG1 MIR3128 USPL1 BHLHE41 HMGB1 PIEZO1 CD3E SLC25A22 FBXO31 AP3S2 RNU6ATAC18P ST3GAL1 GUCD1
RNASEH2A FBXO42 COL21A1 SZRD1 DUSP6 LURAP1L RNA5SP146 ST14 STAC2 ARMC7 UBALD2 PLCB1 MRPL24 MIR8085 WEE1 MFSD1 LINC01554 RN7SL215P LINC02481 RARRES1 CRYGN MIR3907 ADAMTSL4 PANO1 TGFBR2
PADI1 C11orf68 CD14 SLC50A1 CA12 DRAP1 SERINC2 STEAP2-AS1 RAB42 RAET1E LINC01700 LRP1 GAPVD1 CPA1 H3C1 MIR5700 IL1R1 LINC01204 TFPI IFT43 H2BC10 RHEB C19orf84 GPR137 MIR4284
MIR8079 RNU4-63P PADI3 AK3 NOD1 PSAP HDGF LETMD1 TRNP1 PCTP RNU4-68P C4orf46 H3C8 DCAF8 TECTB RNA5SP296 MIR3619 KCNK4 HOXA5 RNA5SP335 ETFDH MIDEAS PDXK RNU7-45P RHOF
CANT1 RNU7-55P STX1A RFT1 MIR619 C6orf141 KLF2 H4C8 CCL20 GALK2 COPS2 RNA5SP429 CAPN10-DT SLC35D4 IL1B CAPN10 KCTD20 PXT1 PLA2G15 LBR LINC01186 RPS6KA3 ZEB2-AS1 LUCAT1 COL4A2-AS1
ACSF2 RNU7-111P PPA1 BMAL2 PPARA DUSP16 KIF2A RN7SL42P RNA5SP38 WSB2 LATS2 ASIC3 PXN-AS1 TSHZ1 LINC00423 RPLP0 RNA5SP396 ERCC4 TMEM150B CD63 RN7SL76P LINC01089 NBN EHF MCM5
RN7SL786P ELP5 VDAC2 RNU6-1111P MAD2L1BP NTRAS GTPBP2 BTBD2 RNU1-133P IL17RE DECR1 SETD1B FAM9C WDFY2 RNU6-608P SH3D19 UCP3 RPL27 ARHGEF28 HM13 RNY1P6 NAALADL2 KMT5C GPD1L POR
KRT18 CD55 LFNG NAV2-IT1 FMC1-LUC7L2 SCEL SP1 LINC01792 BCCIP ISCA1 LBHD1 F2RL1 UROS SGK2 PTGR3 TIMP4 LINC01913 BNIP5 OASL RNY4P34 TCP11L2 COA8 SEMA4A LINC02568 CCAT2
BAG5 MIR7-3HG MIR31HG RNA5SP86 CRYBG2 PIM3 MIR6821 RCN3 ZEB2 SDCBP RNU4ATAC15P SH3BGRL3 PALMD RNA5SP474 LUC7L2 MIR5009 MIR10A TMCO6 KRT8 SPACA4 CDH1 SMAD3 HOXB4 CSTB RN7SL265P
RN7SL814P CLIP4 NCOA7-AS1 CTDNEP1 CFLAR RNU6-742P MSL1 AIFM2 TNFRSF10B RNU6-920P MIR7-3 KLC1 SCHIP1 HOXB-AS2 PCCA RN7SL444P H1-1 BATF LGALS3 ASMER1 VPS25 FAM47E BICDL3P SCARB2 LINC02346
OR6J1 LINC00963 TNNI1 ANKDD1A THRSP AHCYL1 PRR5L ZPLD1 RNU4-40P MUC5AC CKAP4 NECTIN4 PNMA1 MAP1LC3B BAD LINC01559 KLF3-AS1 MRPS10 EPCAM TSPAN15 CCDC88B ABCB8 STK17B FMC1 MYOM1
TOB1 KIF7 RNF157 TXLNG LBHD2 EXOC3L4 APOL6 MLH3 RFFL RPEL1 LINC01214 MYOF MANCR LINC01910 MTHFD2L CEND1 FGR HOXA1 SNHG12 MIR548Q FEM1B GNG12-AS1 ZC3H10 SELPLG CXCL2
ESYT1 KLF3 MIR28 LINC01960 RN7SL847P H3C7 LINC01800 ACBD4 ESRP2 RNU6-1035P RNU6-268P RNU6-1079P MYO1C GABRE F5 CREBL2 RNU6-11P CNFN PLCD3 MRPS23 ALG14 UQCC3 LINC01333 MIR614 RPL41
H2BC9 SMIM3 H4C7 HOTAIRM1 LINC02274 BMF-AS1 BCYRN1 SERTAD2 HSD17B1 WNK4 PCK1 HSPA2 LIVAR RN7SL517P DPM3 ELF4 RNU7-97P MIR5591 LRP5 SORT1 HCAR2 MGARP RNU6-710P TUBB6 ABHD11
GNG12 LINC02482 LINC01173 CDK11A CGN LINC01335 EPSTI1 HSPG2 MALL PHLDA1 COPS8 ASAP2 LINC00705 LINC01909 H4C6 EHD4 RNU6-1257P GCN1 TMC1 FEM1C EGFL7 LINC00589 SLC25A13 POLR2L MIR3163
LINC02099 TOB1-AS1 TNPO3 TMEM100 LINC02454 PPP1R36 SUMF2 CYB5R3 PLA2G4E-AS1 ACO2 CTSW ADTRP QTMAN SYNE3 EEIG1 RN7SL413P SNORA70E KLHL31 SVIL SPMIP3 FABP9 TNIP1 RNPEP THOC6 TSPAN4
MIR4276 RN7SL820P HNRNPA3 ARHGEF10L LINC01816 PPTC7 PHF5A IL4R SPINT3 MIR4444-1 ATG9B IFI35 HCFC1R1 CNBP MIR4484 LINC01605 PRKCH COL16A1 CCDC162P MIR7155 COMMD9 NDUFA7 MIR6088 SH2B3 RN7SL502P
SPNS3 LINC00390 APOC1 USP12-AS2 SNORA44 TGFBI IFIT2 RNA5SP40 TMTC2 FAP TCF7L2 CLDN6 CHI3L2 AFAP1 SLC4A2 MIR4799 RNA5SP44 C15orf62 PRKAR2A SERP2 DRC12 RNU6-170P ABHD2 SLTM MIR4271
MIR6715A SRPX2 ALOX5AP CASP7 PA2G4 USP12 PRKAR2A-AS1 LINC00578 FLVCR2 SPAG9 PHLDB1 IFRD1 MED20 ARL14 SMAD7 BYSL ADIPOQ PITPNC1 MRFAP1L1 UBE2V1 RNU6-1238P ZFAND2A RNU7-38P KLF11 RINL
IFITM10 NFKBIZ RPS28 EDEM2 RAB30 HELZ SNORA61 DEDD RAB30-DT NFE2L2 SLC7A11 FAM47E-STBD1 SPINK1 CFAP221 AGPS TUFT1 NKIRAS1 RNU4-30P CLN6 CAPN8 TNFAIP8 KCTD14 NR1D2 LYZ CDK5
RNU7-120P RN7SL346P RAMP2-AS1 TYSND1 NPAS2 KLF5 TUBB1 MB CCDC80 GASK1B CHP1 MAP3K5 DBP TNFRSF12A ADGRF1 EXD1 MIR548AA2 RN7SL869P RNU6-689P NME1 H1-3 RNU6-1311P GBP3 ANG NME1-NME2
CHLSN APOE FEM1A PPP3CA RNASE4 GPAT3 GSTK1 KIF3C TALDO1 CD44-AS1 TSTD1 LINC02410 MIR4785 AFF1 GCNT3 AVP NGRN PRDM10 SNORA15 SEMA4B PRDM10-DT KLB ARRB1 STOM RARA-AS1
PROSER2-AS1 MIR3175 SNORD99 RRP1 SPC24 TMEM212-AS1 RUNDC1 GCHFR GASK1B-AS1 RN7SKP119 PTGES3L-AARSD1 RNU6-392P ERP27 CFLAR-AS1 GSEC DEGS1 ST3GAL4 VOPP1 PTGES3L TOB2 PPP1R14A DNAJC17 ZFYVE19 CHMP1B-AS1 HOXB-AS3
MIR1229 ADGRF5 FAM227B AOC2 DTWD1 AREG LATS2-AS1 RPL7 RNU6-1273P ELF1 CCN1 RAB20 WBP4 SLFN5 GNLY C3orf62 LINC00336 ADGRF3 RAMP2 CHMP1B AP2S1 GSAP LINC01564 PARP16 PALM2AKAP2
RNU5B-1 UNG CABLES1 MIR6773 SOAT1 RNU5A-1 RANGRF SPMAP1 GLRX5 H4C5 ELL PVR SELENOI LINC01619 SCARNA13 TBC1D9 SH3GLB1 DENND2D HCAR3 FAM20B SYT12 LNCTAM34A TBX6 ROS1 SNX27
MIRLET7A3 MYL12A AOC3 DUSP12 H2AC7 H2BC7 CBL SPATA12 DOT1L BCL2L2-PABPN1 AKR1B10 CLIP1 MIR613 RN7SKP16 RPPH1-3P MIR4763 TBL2 AP3D1 PSMG3-AS1 LINC00973 TMSB4X MIR554 MIRLET7B ARHGAP12 H3C4
RNF223 RBCK1 MIR661 EHD1 PGCKA1 MIR6818 LNP1 PCBP1-AS1 UCP2 TOMM70 SNCG SRI PABPN1 MYC TM4SF18 RNU6-247P HOXB5 PPP1R14D B4GALT6 SRSF3 H2BC5 RDH10 RNU7-11P DPP9 MIR6090
RN7SL668P MEF2D RNU6ATAC33P GNAT3 RNA5SP192 RN7SL555P ISG20L2 IK LINC01688 SH2D4B ACSL1 LINC02580 MIR34AHG DYNLT4 LINC02265 RNU6-299P FRY RN7SL466P RIPOR3 SP2 RNU6-1074P SNHG10 CAHM QKI C12orf75
AQP7 HEXIM1 LINC02004 MICALL1 SIK3 STXBP1 OXT BTBD19 METTL25B SBK3 TMEM212-IT1 SNORA57 LINC00322 PLIN5 USP49 MIR4716 SLC25A35 NTN4 ZNF750 RGS17 GUCA2A DCUN1D3 LNCAROD ERI2 ATAD2B
CSKMT LONP2 RMDN3 BZW1 XBP1 FCGRT DGAT2 RIOX2 H4C4 C11orf98 NDUFA2 CAPRIN1 TSPAN6 YEATS4 MIR4698 RN7SL499P SNORD118 HSD17B4 HOXA6 UBXN2A BECN1 MIR3655 RNU6-242P LINC00676 SERPINB9
SKIC8 LYRM1 ATP5MGL RIOK3 CASC11 LINC00702 BTG1 PI4KB PDK1 PAK1 XPNPEP1 AADAC H2BC4 H2AC6 PIGC DDAH1 RNU6ATAC32P MYRFL H2BC8 VAC14-AS1 H2AC8 RAB2A SUSD1 LINC01301 H1-4
MLPH ZNF697 RNU6-118P MAL2

Transcription factor: PPARG (peroxisome proliferator activated receptor gamma)
